# dihydrolipoyllysine-residue succinyltransferase activity

Organism: Rattus norvegicus
Source: Gene Ontology annotations
Aspect: molecular function
Evidence codes: IBA biological aspect of ancestor; IEA electronic annotation; ISO sequence orthology; ISS sequence or structural similarity

Catalysis of the reaction: N(6)-[(R)-dihydrolipoyl]-L-lysyl-[2-oxoglutarate dehydrogenase complex component E2] + succinyl-CoA = N(6)-[(R)-S(8)-succinyldihydrolipoyl]-L-lysyl-[2-oxoglutarate dehydrogenase complex component E2] + CoA.

Genes annotated directly (1):
- Dlst (dihydrolipoamide S-succinyltransferase): enables, IEA; ISS; IBA; ISO

Identifier: GO:0004149
Synonyms: dihydrolipoamide S-succinyltransferase activity
Parent terms: is a S-succinyltransferase activity; is a catalytic activity, acting on a protein
